Gene set: rage
Species: Homo sapiens
Database: Harmonizome dataset GeneRIF Biological Term Annotations
Set type: biological term
Association: gene-biological term associations from literature-supported statements describing functions of genes
Measurement: association by literature curation

Genes (88):
- AGTR1 (angiotensin II receptor type 1)
- CRP (C-reactive protein)
- MAPT (microtubule associated protein tau)
- CDK5RAP3 (CDK5 regulatory subunit associated protein 3)
- CAPZB (capping actin protein of muscle Z-line subunit beta)
- CD163 (CD163 molecule)
- MAPK14 (mitogen-activated protein kinase 14)
- CDC42 (cell division cycle 42)
- TP53 (tumor protein p53)
- STAT3 (signal transducer and activator of transcription 3)
- IL6 (interleukin 6)
- PDPK1 (3-phosphoinositide dependent protein kinase 1)
- TIRAP (TIR domain containing adaptor protein)
- APP (amyloid beta precursor protein)
- CYBB (cytochrome b-245 beta chain)
- S100A7A (S100 calcium binding protein A7A)
- S100A13 (S100 calcium binding protein A13)
- CCL2 (C-C motif chemokine ligand 2)
- RAF1 (Raf-1 proto-oncogene, serine/threonine kinase)
- CAMK4 (calcium/calmodulin dependent protein kinase IV)
- HCST (hematopoietic cell signal transducer)
- S100A4 (S100 calcium binding protein A4)
- AGER (advanced glycosylation end-product specific receptor)
- HNRNPH1 (heterogeneous nuclear ribonucleoprotein H1)
- BTNL2 (butyrophilin like 2)
- CNR1 (cannabinoid receptor 1)
- SERPINE1 (serpin family E member 1)
- MIR155 (microRNA 155)
- S100B (S100 calcium binding protein B)
- GLO1 (glyoxalase I)
- MMP13 (matrix metallopeptidase 13)
- SFTPB (surfactant protein B)
- HSF1 (heat shock transcription factor 1)
- PAX7 (paired box 7)
- MAPK1 (mitogen-activated protein kinase 1)
- LGALS3 (galectin 3)
- OLR1 (oxidized low density lipoprotein receptor 1)
- PLCB1 (phospholipase C beta 1)
- IL7 (interleukin 7)
- MMP9 (matrix metallopeptidase 9)
- JAK3 (Janus kinase 3)
- RAC1 (Rac family small GTPase 1)
- NOS3 (nitric oxide synthase 3)
- GFPT2 (glutamine--fructose-6-phosphate transaminase 2)
- P2RY2 (purinergic receptor P2Y2)
- IL1B (interleukin 1 beta)
- TLR2 (toll like receptor 2)
- RECK (reversion inducing cysteine rich protein with kazal motifs)
- S100A12 (S100 calcium binding protein A12)
- EGR1 (early growth response 1)
- HMGB1 (high mobility group box 1)
- AKR1B1 (aldo-keto reductase family 1 member B)
- ITGA5 (integrin subunit alpha 5)
- DIAPH1 (diaphanous related formin 1)
- NFKB2 (nuclear factor kappa B subunit 2)
- S100A7 (S100 calcium binding protein A7)
- PARP1 (poly(ADP-ribose) polymerase 1)
- VEGFC (vascular endothelial growth factor C)
- ADAM10 (ADAM metallopeptidase domain 10)
- MSX2 (msh homeobox 2)
- CYBA (cytochrome b-245 alpha chain)
- TLR4 (toll like receptor 4)
- CD36 (CD36 molecule (CD36 blood group))
- TNNI3 (troponin I3, cardiac type)
- MRC1 (mannose receptor C-type 1)
- S100A8 (S100 calcium binding protein A8)
- S100A9 (S100 calcium binding protein A9)
- MTOR (mechanistic target of rapamycin kinase)
- ITGB1 (integrin subunit beta 1)
- PPARG (peroxisome proliferator activated receptor gamma)
- NFKB1 (nuclear factor kappa B subunit 1)
- MOK (MOK protein kinase)
- CNR2 (cannabinoid receptor 2)
- IL17A (interleukin 17A)
- S100A6 (S100 calcium binding protein A6)
- KRAS (KRas proto-oncogene, GTPase)
- PIK3CA (phosphatidylinositol-4,5-bisphosphate 3-kinase catalytic subunit alpha)
- APEX1 (apurinic/apyrimidinic endodeoxyribonuclease 1)
- FCGR1A (Fc gamma receptor Ia)
- MAP2K6 (mitogen-activated protein kinase kinase 6)
- S100P (S100 calcium binding protein P)
- TNFSF11 (TNF superfamily member 11)
- RELA (RELA proto-oncogene, NF-kB subunit)
- TRAF3IP2 (TRAF3 interacting protein 2)
- PIM1 (Pim-1 proto-oncogene, serine/threonine kinase)
- POLL (DNA polymerase lambda)
- MAPK3 (mitogen-activated protein kinase 3)
- CDKN1A (cyclin dependent kinase inhibitor 1A)
